Gene list: cellular macromolecule catabolic process (GO:0044265)
Species: Drosophila melanogaster
Database: FlyEnrichr library GO Biological Process 2018
Set type: genes annotated to a Gene Ontology biological process

Genes (13):
- Pngl (PNGase-like)
- DNaseII (Deoxyribonuclease II)
- Suv3 (Suv3 helicase)
- beta-Man (beta-Mannosidase)
- tst (twister)
- Ude (Uracil-DNA degrading factor)
- Dis3l2 (Dis3 like 3'-5' exoribonuclease 2)
- Tudor-SN (Tudor staphylococcal nuclease)
- Fbxl7 (F-box and leucine-rich repeat protein 7)
- RNaseX25 (Ribonuclease X25)
- Dis3 (Dis3)
- PNPase (Polynucleotide phosphorylase)
- Mtr4 (Mtr4 helicase)
